# negative regulation of receptor-mediated endocytosis (GO:0048261)

Organism: Homo sapiens
Source: miEAA, GO Annotations mature

microRNAs (1):
- hsa-miR-205-5p
